urea channel activity (GO:0015265)
Mus musculus, miEAA, GO Annotations indirect mature

microRNAs (16):
- mmu-miR-10a-5p
- mmu-miR-10b-5p
- mmu-miR-1195
- mmu-miR-1199-5p
- mmu-miR-1952
- mmu-miR-3089-5p
- mmu-miR-339-5p
- mmu-miR-340-5p
- mmu-miR-3473c
- mmu-miR-431-5p
- mmu-miR-665-3p
- mmu-miR-669e-5p
- mmu-miR-694
- mmu-miR-706
- mmu-miR-804
- mmu-miR-876-5p
